# APPBP2

Organism: Homo sapiens
Source: miEAA, NPInter mature

microRNAs (68):
- hsa-miR-607
- hsa-miR-4263
- hsa-miR-17-3p
- hsa-miR-374b-3p
- hsa-miR-33b-3p
- hsa-miR-93-3p
- hsa-miR-509-3-5p
- hsa-miR-656-3p
- hsa-miR-152-3p
- hsa-miR-3157-5p
- hsa-miR-1286
- hsa-miR-1206
- hsa-miR-300
- hsa-miR-142-3p
- hsa-miR-4322
- hsa-miR-625-3p
- hsa-miR-519e-3p
- hsa-miR-1321
- hsa-miR-873-5p
- hsa-miR-548t-5p
- hsa-miR-659-3p
- hsa-miR-19b-2-5p
- hsa-miR-151a-3p
- hsa-miR-466
- hsa-miR-139-3p
- hsa-miR-569
- hsa-miR-544a
- hsa-miR-4265
- hsa-miR-3162-5p
- hsa-miR-499a-3p
- hsa-miR-568
- hsa-miR-203a-3p
- hsa-miR-183-3p
- hsa-miR-630
- hsa-miR-182-3p
- hsa-miR-340-3p
- hsa-miR-130b-3p
- hsa-miR-3065-3p
- hsa-miR-579-3p
- hsa-miR-509-3p
- hsa-miR-33a-3p
- hsa-miR-433-3p
- hsa-miR-3074-3p
- hsa-miR-19a-3p
- hsa-miR-19b-1-5p
- hsa-miR-192-3p
- hsa-miR-610
- hsa-miR-138-2-3p
- hsa-miR-299-3p
- hsa-miR-664a-3p
- hsa-miR-539-5p
- hsa-miR-1290
- hsa-miR-28-3p
- hsa-miR-561-3p
- hsa-miR-4296
- hsa-miR-2276-3p
- hsa-miR-645
- hsa-miR-515-3p
- hsa-miR-335-3p
- hsa-miR-381-3p
- hsa-miR-4282
- hsa-miR-98-5p
- hsa-miR-302c-3p
- hsa-miR-574-3p
- hsa-miR-124-3p
- hsa-miR-215-5p
- hsa-miR-409-3p
- hsa-miR-3174
